# adult sensory region of subesophageal zone

Organism: Drosophila melanogaster
Source: Alliance of Genome Resources curated wild-type expression

Synaptic neuropil subdomain of the adult subesophageal zone that houses the axon terminals of sensory neurons (Miyazaki and Ito, 2010; Kendroud et al., 2018). Larger domains can be defined based on the projection patterns of neurons entering the brain via particular roots of the maxillary-labial, pharyngeal and antennal nerves (Kendroud et al., 2018). Many smaller domains, usually subdomains of the larger regions, can also be defined based on neuron morphology and function (Miyazaki and Ito, 2010; Munch et al., 2022).

Genes expressed here (1):
- Obp19d (Odorant-binding protein 19d): (adult stage, RNA in situ) PMID:7545907

Further genes annotated to more specific terms (25):
beat-Vc Dh44 Dop1R1 DopEcR Eaat2 esg for Gfrl Gr32a Gr47a Gr5a Gr66a Gr68a Ih Ir68a Ir93a Ir94e Ktl nAChRalpha6 nAChRalpha7 Octbeta3R ph-p pros Ugt36D1 yuri

Identifier: FBbt:00051393
Synonyms: adult SEZ sensory region
Parent terms: is a synaptic neuropil subdomain; part of adult subesophageal zone
Child terms with annotated genes: antennal mechanosensory and motor center (21); posterior maxillary sensory center (4); anterior maxillary sensory center (1); adult central sensory compartment of subesophageal zone (21); adult anterior ventral sensory compartment (1); antennal mechanosensory and motor center zone B (1)
